# 786-O

Organism: Homo sapiens
Source: Enrichr library DepMap WG CRISPR Screens Broad CellLines 2019
Set type: genes whose CRISPR knockout reduces the fitness of a cancer cell line
Resource: https://depmap.org/

Genes (331):
CTU1, CARD10, WDR83OS, CAMLG, LTBP3, CHTF18, SLC3A2, POLG, C8orf33, CERT1, SP2, OR2T33, KNTC1, CDH2, FCGR1BP, SCYL1, PMM2, PPIAL4D, VPS8, TUBB4B, PABIR1, TIAL1, PRAMEF17, DAXX, GABPB1,
CSH2, H2AC18, ATXN7L3, SLC2A1, NGLY1, C3orf38, ATG9A, EIF3J, EXOC2, COG7, CCDC137, CENPP, DNAJC19, ARNT, OST4, PARD3, RAB5C, LCN10, TBP, STN1, COG6, GPI, MGAT1, KCNA10, SEC23A,
NUFIP1, NPIPB6, SEC23IP, RAC3, PDCL, BORCS5, PRODH, SNRPA, VPS39, CEP152, AHCYL1, RFWD3, PRKCI, KLF7, UBALD1, MRPL51, RAB10, GSTM4, POLE3, SYVN1, TSC22D2, TRAPPC2L, VPS52, WBP1L, PFDN4,
KXD1, USP17L5, ACACA, WDTC1, SLC4A5, FIG4, BTF3, PCNX3, TMED9, RNF31, STT3B, ABCB10, VPS54, ACTR5, TXNDC17, ACD, NAGLU, OGFOD1, TEPSIN, ZBTB7A, DNAJB11, STAMBP, SET, ALG8, THAP7,
MRPL46, EAPP, TM9SF3, TNPO1, SLC1A5, RRAGA, DPPA5, SURF4, DIDO1, AIP, SMARCA5, GOLGA8N, ARMC6, SEPHS1, SLC39A9, HS6ST1, DHFR2, ERCC4, RNASEH2A, KIF18B, GNPNAT1, SLC7A1, MSRB1, UFSP2, MRPL23,
GOLGA6B, PCDHA4, TMEM240, EPAS1, RPIA, AMY2A, MEX3A, KRTAP10-9, ODR4, MDM2, RELA, ESPN, RRAGC, RAD1, SGPP1, TOMM70, CMIP, TMED10, YWHAZ, POC1A, OR3A3, IMPDH1, ANKRD11, PTTG1, SOCS3,
CEACAM6, SPG21, ESCO2, DET1, TM7SF2, ANKRD17, ELOVL1, TENT4B, BRAT1, TGFBRAP1, TRAPPC13, SLC20A1, DPH1, FBXW11, SPTSSA, NAPRT, ADAT3, PAX8, SLC35G6, RPP25L, ILK, GPRIN2, CTC1, DPM1, GOLGA6L10,
SSB, DOLPP1, BICDL2, UBE2O, DPM3, GOLGA6L6, KDSR, CDC25B, CAND1, USH1G, TADA1, ITGAV, ACTR3, YTHDF2, LIN54, UBE2G2, STEAP3, POLE4, VKORC1L1, CYB5B, PEF1, SYT15, WDR83, PLEKHN1, TAF1A,
CYB561D2, LSM10, TMEM127, POLQ, KPNA6, BCL10, ACLY, GDI2, DDI2, PTMA, CCNC, DSCC1, LUC7L2, ARMC5, EFR3A, TRMT61A, PPME1, NPIPA5, DPPA2, FAM120A2P, ASH2L, VCPIP1, EIF4EBP1, RMND5A, PGM3,
ARL8B, CHRND, ARHGAP11A, VAC14, GPATCH1, TMEM167A, FSAF1, ACTG1, UGP2, TYMS, C19orf25, EMC6, DERL2, RARRES2, GTF2H2, NEMF, HSPA8, CR1L, WASHC2C, GNB2, TIGD1, CHCHD5, NBPF15, TWF1, HNF1B,
ZNF506, VPS36, MIB1, CHUK, CYP4F11, HNRNPA2B1, TBC1D3F, PDS5A, EMC2, OR4N2, PI4KB, BRD2, CTAGE9, MEN1, ARHGAP11B, RNF103, HNRNPUL2, BRIP1, ALG12, DCPS, DNM1, NCOA5, LAMTOR1, KCTD10, GLRX3,
GNG3, KIFC1, RAB18, PARD6B, HNRNPCL1, RHPN1, SPDYE1, GATB, STK11, ATP6V0A2, TNFSF10, DPH2, IER3IP1, GTF2I, ALG6, HEATR6, GET4, WWTR1, DOCK7, ZNF629, GFPT1, SPTLC2, LENG1, NKX2-5, ELMO2,
ADNP, KCNK4, RNF145, EAF1, SERF2, DDRGK1, DDX19B, ZNF511, TMCO6, FASN, RBM34, GGNBP2, VPS16, LIN52, SLC25A28, PIGH, CEPT1, KAT7, KIF2C, TIPRL, WDR59, PRAMEF5, TRMT10C, MELK, ZNF638,
FCHO2, IPO5, TSSK4, TRMT6, TRIM49C, NCOA4
